Organism: Homo sapiens
Source: Harmonizome dataset Pathway Commons Protein-Protein Interactions
Set type: interacting protein
Association: protein-protein associations from low-throughput or high-throughput protein-protein interaction data
Measurement: association by data aggregation

Genes (3):
- GRB2 (growth factor receptor bound protein 2)
- NRF1 (nuclear respiratory factor 1)
- UBC (ubiquitin C)

Gene set: KCNN1
potassium channel, calcium activated intermediate/small conductance subfamily N alpha, member 1. Action potentials in vertebrate neurons are followed by an afterhyperpolarization (AHP) that may persist for several seconds and may have profound consequences for the firing pattern of the neuron. Each component of the AHP is kinetically distinct and is mediated by different calcium-activated potassium channels. The protein encoded by this gene is activated before membrane hyperpolarization and is thought to regulate neuronal excitability by contributing to the slow component of synaptic AHP. The encoded protein is an integral membrane protein that forms a voltage-independent calcium-activated channel with three other calmodulin-binding subunits. This gene is a member of the KCNN family of potassium channel genes. [provided by RefSeq, Jul 2008] (NCBI Entrez Gene Database, 3780)
Link: http://www.ncbi.nlm.nih.gov/gene/3780
